CLIP1-AS1
Homo sapiens, Enrichr library lncHUB lncRNA Co-Expression

Set type: genes whose expression correlates most with the named gene across public RNA-seq samples
Resource: https://amp.pharm.mssm.edu/lnchub/

Genes (100):
- BIRC6 (baculoviral IAP repeat containing 6)
- PBOV1 (prostate and breast cancer overexpressed 1)
- SLC60A2 (solute carrier family 60 member 2)
- ANKAR (ankyrin and armadillo repeat containing)
- SPDYE2 (speedy/RINGO cell cycle regulator family member E2)
- TAS2R3 (taste 2 receptor member 3)
- SPDYE21 (speedy/RINGO cell cycle regulator family member E21)
- VPS13B (vacuolar protein sorting 13 homolog B)
- NOTCH2NLA (notch 2 N-terminal like A)
- GPR52 (G protein-coupled receptor 52)
- KMT2A (lysine methyltransferase 2A)
- SPATA31G1 (SPATA31 subfamily G member 1)
- ZNF782 (zinc finger protein 782)
- TAS2R13 (taste 2 receptor member 13)
- ARID1B (AT-rich interaction domain 1B)
- HAPSTR1 (HUWE1 associated protein modifying stress responses)
- TSSK4 (testis specific serine kinase 4)
- BRWD1 (bromodomain and WD repeat domain containing 1)
- ADAM20 (ADAM metallopeptidase domain 20)
- ARL17A (ARF like GTPase 17A)
- SPDYE9 (speedy/RINGO cell cycle regulator family member E9)
- ZNF484 (zinc finger protein 484)
- ETDC (embryonic testis differentiation homolog C)
- TMPPE (transmembrane protein with metallophosphoesterase domain)
- RC3H1 (ring finger and CCCH-type domains 1)
- AGO3 (argonaute RISC catalytic component 3)
- MYSM1 (Myb like, SWIRM and MPN domains 1)
- C11orf65 (chromosome 11 open reading frame 65)
- TAS2R46 (taste 2 receptor member 46)
- ZNF91 (zinc finger protein 91)
- SREK1 (splicing regulatory glutamic acid and lysine rich protein 1)
- POU5F2 (POU domain class 5, transcription factor 2)
- PHIP (PHIP subunit of CUL4-Ring ligase complex)
- ALMS1 (ALMS1 centrosome and basal body associated protein)
- TET2 (tet methylcytosine dioxygenase 2)
- CD160 (CD160 molecule)
- ATAD2B (ATPase family AAA domain containing 2B)
- BTBD18 (BTB domain containing 18)
- ZNF124 (zinc finger protein 124)
- VPS13C (vacuolar protein sorting 13 homolog C)
- USP34 (ubiquitin specific peptidase 34)
- SPDYE16 (speedy/RINGO cell cycle regulator family member E16)
- TAS2R31 (taste 2 receptor member 31)
- ANKRD36 (ankyrin repeat domain 36)
- BLTP1 (bridge-like lipid transfer protein family member 1)
- MACF1 (microtubule actin crosslinking factor 1)
- ANKRD61 (ankyrin repeat domain 61)
- ANKRD36B (ankyrin repeat domain 36B)
- SPDYE6 (speedy/RINGO cell cycle regulator family member E6)
- ERCC6L2 (ERCC excision repair 6 like 2)
- ZNF852 (zinc finger protein 852)
- ZBTB37 (zinc finger and BTB domain containing 37)
- ZNF81 (zinc finger protein 81)
- TAS2R30 (taste 2 receptor member 30)
- TNRC6B (trinucleotide repeat containing adaptor 6B)
- SHPRH (SNF2 histone linker PHD RING helicase)
- ASB14 (ankyrin repeat and SOCS box containing 14)
- NKTR (natural killer cell triggering receptor)
- WDPCP (WD repeat containing planar cell polarity effector)
- CENPC (centromere protein C)
- GCNT7 (glucosaminyl (N-acetyl) transferase family member 7)
- BAZ2B (bromodomain adjacent to zinc finger domain 2B)
- OCLM
- ARID2 (AT-rich interaction domain 2)
- NFAT5 (nuclear factor of activated T cells 5)
- UBN2 (ubinuclein 2)
- ZBED6 (zinc finger BED-type containing 6)
- USF3 (upstream transcription factor family member 3)
- EBLN2 (endogenous Bornavirus like nucleoprotein 2)
- GJA9 (gap junction protein alpha 9)
- MAP3K2 (mitogen-activated protein kinase kinase kinase 2)
- SMG1 (SMG1 nonsense mediated mRNA decay associated PI3K related kinase)
- REL (REL proto-oncogene, NF-kB subunit)
- OR1L6 (olfactory receptor family 1 subfamily L member 6)
- TYW5 (tRNA-yW synthesizing protein 5)
- ZNF236 (zinc finger protein 236)
- ZNF808 (zinc finger protein 808)
- TAS2R19 (taste 2 receptor member 19)
- SPDYE2B (speedy/RINGO cell cycle regulator family member E2B)
- HELZ (helicase with zinc finger)
- SPDYE5 (speedy/RINGO cell cycle regulator family member E5)
- PHC3 (polyhomeotic homolog 3)
- KMT2C (lysine methyltransferase 2C)
- TAS2R4 (taste 2 receptor member 4)
- INO80D (INO80 complex subunit D)
- MBD5 (methyl-CpG binding domain protein 5)
- ZNF460 (zinc finger protein 460)
- N4BP2L2 (NEDD4 binding protein 2 like 2)
- LCOR (ligand dependent nuclear receptor corepressor)
- CHD9 (chromodomain helicase DNA binding protein 9)
- HMBOX1 (homeobox containing 1)
- GDAP2 (ganglioside induced differentiation associated protein 2)
- TAS2R50 (taste 2 receptor member 50)
- ASH1L (ASH1 like histone lysine methyltransferase)
- SPDYE1 (speedy/RINGO cell cycle regulator family member E1)
- ZNF141 (zinc finger protein 141)
- MGA (MAX dimerization protein MGA)
- ZNF451 (zinc finger protein 451)
- BDP1 (BDP1 general transcription factor IIIB subunit)
- MON2 (MON2 regulator of endosome-to-Golgi trafficking)
